Gene list: Type III intermediate filament
Species: Homo sapiens
Database: Enrichr library Jensen COMPARTMENTS
Set type: proteins located in a subcellular compartment
Resource: http://compartments.jensenlab.org/

Genes (946):
A8K854, ABCA4, ABCG2, ACAN, ACE, ACHE, ACP5, ACSBG1, ACTA1, ACTA2, ACTB, ACTC1, ACTG1, ACTG2, ACTN4, ACY1, ADCYAP1, ADCYAP1R1, ADNP, AFM, AFP, AGBL2, AGBL3, AGT, AGTR1,
AHSG, AIF1, AIPL1, AKR1B1, AKT1, AKT2, AKT3, ALB, ALCAM, ALDH1A1, ALDH1A2, ALDH1L1, ALDOA, ALDOC, ALK, ALX4, AMACR, AMH, AMMECR1L, ANGPT2, ANKK1, ANO1, ANPEP, ANXA1, ANXA2,
ANXA3, ANXA5, APOA1, APOD, APOE, APP, AQP1, AQP4, AQP5, AQP9, AR, ARHGDIA, ARHGDIB, ASCL1, ATF3, AVP, AXL, B2M, B3GAT1, BAG3, BANCR, BCAN, BCHE, BCL2L1, BDNF,
BECN1, BEST1, BFSP1, BFSP2, BGLAP, BGN, BHLHE22, BMI1, BMP2, BMP3, BMP4, BMP6, BMP7, BRCA1, BSG, BYSL, C1QB, CA12, CA2, CA4, CA9, CALB1, CALB2, CALCA, CALD1,
CALM1, CALM2, CALM3, CALR, CALU, CAPN1, CAPN3, CAPNS1, CARMIL2, CASP3, CAST, CASTOR3P, CAT, CAV1, CAV3, CBS, CBX8, CCAT2, CCK, CCL2, CCL20, CCL3, CCL5, CCNB1, CCND1,
CCND2, CCND3, CCR2, CCR4, CD163, CD19, CD200, CD274, CD2AP, CD33, CD34, CD38, CD4, CD40LG, CD44, CD5, CD68, CD74, CD79A, CD86, CD8A, CD9, CD99, CDH1, CDH11,
CDH16, CDH17, CDH2, CDH22, CDH5, CDH6, CDK1, CDK2, CDK4, CDK5, CDK6, CDKN1A, CDKN2A, CDX2, CEACAM5, CEACAM6, CENPV, CFH, CFL1, CFL2, CHAT, CHGA, CHI3L1, CHL1, CHRNA4,
CKAP2, CLDN1, CLDN10, CLDN11, CLDN3, CLDN4, CLDN5, CLDN7, CLDN8, CLEC2A, CLU, CNN1, CNP, CNR1, CNTF, CNTFR, CNTN6, COL1A1, COL1A2, COL6A1, COMP, CR1, CR2, CREB1, CREB3L1,
CREB3L2, CRIPTO, CRP, CRX, CRYAB, CRYBB2, CRYGS, CSF1, CSF2, CSF3, CSH1, CSH2, CSPG4, CSRP3, CST3, CTNNB1, CTSB, CTSD, CTSK, CTSL, CTSS, CXCL1, CXCL10, CXCL12, CXCL13,
CXCL5, CXCL8, CXCR4, CYP19A1, DACH1, DAG1, DBH, DCAF6, DCN, DCX, DDR2, DDX41, DKK1, DLG4, DLX2, DMD, DNAJB6, DNM2, DNTT, DPP4, DPYSL2, DPYSL3, DSG2, DSP, DTNA,
DYSF, EBAG9, ECM2, EDA, EDN1, EDN2, EDNRA, EDNRB, EEF1D, EFNB3, EGF, EGFR, EGR1, EGR2, EIF2AK3, EIF5A2, ELANE, ELAVL3, ELN, ENG, ENO1, ENO2, EOMES, EP300, EPCAM,
EPHA4, EPO, EPOR, EPPK1, ERBB2, ERBB3, ERP29, ESAM, ESR1, ESR2, ETV6, EWSR1, EZH2, EZR, F2, F8, FABP7, FBLN2, FGF1, FGF13, FGF2, FGF5, FGF7, FGFR1, FGFR2,
FGFR3, FLG, FLG2, FLNA, FLNC, FLT1, FLT4, FN1, FOS, FOSL1, FOXC2, FOXK1, FOXO1, FOXO4, FOXQ1, FSCN1, FSCN3, FSHR, FTCD, FTH1, FUS, FUT4, FZD7, FZD9, GAD1,
GAD2, GALC, GAN, GAP43, GAPDH, GAST, GATA3, GATA4, GCG, GDNF, GFAP, GFPT1, GJA1, GJA4, GJA5, GJB1, GJB2, GJB6, GJC1, GJC2, GJD2, GLI1, GLUL, GNL3, GOT2,
GPC3, GPNMB, GRIA1, GRIK4, GRIN1, GRIN2A, GRIN2B, GRM5, GRP, GSK3B, GSN, GSR, GSTP1, HAND2, HAS2, HAVCR1, HBA1, HBEGF, HDGF, HES5, HGF, HGFAC, HIF1A, HLA-A, HLA-DRB1,
HLA-G, HMGA2, HMGB1, HMOX1, HMX2, HNF1B, HNF4A, HNRNPA2B1, HOXA11, HOXA13, HOXA2, HPGDS, HRAS, HSA-LET-7A-5P, HSA-LET-7D-5P, HSA-MIR-10B-5P, HSA-MIR-124-3P, HSA-MIR-129-5P, HSA-MIR-130B-3P, HSA-MIR-138-5P, HSA-MIR-141-3P, HSA-MIR-145-5P, HSA-MIR-153-3P, HSA-MIR-17-3P, HSA-MIR-192-5P,
HSA-MIR-200A-3P, HSA-MIR-200B-3P, HSA-MIR-200C-3P, HSA-MIR-205-5P, HSA-MIR-221-3P, HSA-MIR-30A-5P, HSA-MIR-30C-5P, HSA-MIR-30D-5P, HSA-MIR-3158-3P, HSA-MIR-330-3P, HSA-MIR-338-3P, HSA-MIR-370-5P, HSA-MIR-378A-5P, HSA-MIR-431-5P, HSA-MIR-506-3P, HSA-MIR-655-3P, HSD3B1, HSP90AA1, HSP90AB1, HSP90B1, HSPA1A, HSPA4, HSPA5, HSPA8, HSPA9,
HSPB1, HSPB2-C11orf52, HSPB3, HSPB6, HSPD1, HSPG2, HTR7, HTT, IARS1, ICAM1, ID1, ID2, IDH1, IFNG, IGF1, IGF1R, IGF2, IGFBP1, IGFBP2, IGFBP3, IL10, IL15, IL17A, IL1A, IL1B,
IL2, IL4, IL6, ILK, IMPDH1, INA, INS, ISL1, ITGA1, ITGA5, ITGA6, ITGAM, ITGAX, ITGB1, IVL, JAG1, JAK2, JAZF1, JUN, KCNIP4, KCNJ10, KCNN3, KDR, KERA, KIR3DL2,
KIT, KITLG, KLF17, KLF4, KLF8, KLK3, KNG1, KRAS, KRT1, KRT10, KRT12, KRT13, KRT14, KRT15, KRT16, KRT17, KRT18, KRT19, KRT20, KRT3, KRT39, KRT4, KRT5, KRT7, KRT8,
L1CAM, LALBA, LARP6, LCN2, LCP1, LDB3, LEF1, LEP, LGALS3, LGR5, LIF, LIFR, LINC01133, LMNA, LMNB1, LOX, LTA, LUM, LYZ, MACC1, MAG, MAGEA4, MAOB, MAP1B, MAP2,
MAP2K7, MAPK1, MAPK3, MAPK8, MAPT, MAU2, MB, MBP, MBTPS2, MCAM, MDK, MDM2, MEF2A, MEF2C, MET, MFGE8, MGMT, MIF, MIP, MIR429, MIR548AN, MIR7-3HG, MITF, MKI67, MLANA,
MME, MMP1, MMP11, MMP13, MMP14, MMP2, MMP3, MMP7, MMP9, MOG, MPO, MPZ, MRAP, MRPS18B, MSI1, MSLN, MSN, MSR1, MSTN, MSX2, MT3, MTDH, MTM1, MTOR, MUC1,
MUC2, MUC4, MUC5AC, MUC6, MUC8, MYC, MYCN, MYF5, MYF6, MYH10, MYH11, MYH6, MYH7, MYH9, MYL6, MYLK, MYOD1, MYOG, MYOM2, MYOT, NANOG, NAPSA, NAT9, NCAM1, NCAN,
NDP, NDRG1, NDRG2, NDUFA12, NDUFB11, NEB, NEFH, NEFM, NES, NEUROD1, NEUROG1, NEUROG2, NEUROG3, NF1, NF2, NFIC, NFIX, NGF, NGFR, NID1, NKX2-1, NKX2-2, NKX2-5, NKX6-1, NKX6-2,
NME1, NME2, NOG, NOS1, NOS3, NOTCH1, NOTCH2, NOTCH3, NOTCH4, NPHS1, NPHS2, NPM1, NPS, NPY, NR3C1, NR4A2, NRAS, NRCAM, NRL, NT5E, NTF3, NTF4, NTRK1, NTRK2, NTRK3,
OCLN, OCM, ODC1, OGN, OLIG1, OLIG2, OMP, OSCAR, OSM, OVOL2, OXT, P2RX3, P2RY1, P2RY2, P4HB, PADI2, PADI4, PANK1, PARP1, PAWR, PAX1, PAX2, PAX3, PAX6, PAX7,
PAX8, PDE5A, PDE6B, PDGFA, PDGFB, PDGFD, PDGFRA, PDGFRB, PDIA3, PDIA6, PDPN, PDXK, PDYN, PEBP1, PENK, PER3, PGAM1, PGK1, PGM1, PGR, PHB1, PHYH, PIP, PKP2, PLAG1,
PLAU, PLAUR, PLEC, PLIN2, PLP1, PMP22, PNPO, PODXL, POMC, POSTN, POU4F1, POU5F1, PPARG, PPIA, PPP1R1B, PPP6C, PPY, PRCC, PRCD, PRDX1, PRDX2, PRDX6, PRKCA, PRL, PRNP,
PROM1, PROX1, PRPH, PRPH2, PRRX1, PRTN3, PSEN1, PTBP3, PTCH1, PTEN, PTGER4, PTGS2, PTH, PTK2, PTN, PTPN22, PTPRC, PTPRO, PTPRZ1, PTTG2, PVALB, PXN, RB1, RBFOX3, RBP1,
RBP3, RCVRN, RDH5, REN, RET, RHO, RHOA, RLBP1, RNH1, ROCK1, ROM1, RP11-279F6, RPE65, RTN2, RTN4, RUNX2, S100A1, S100A14, S100A4, S100A6, S100A9, S100B, SAG, SALL4, SCN10A,
SDC1, SDF4, SELENBP1, SEMA3A, SERPINA1, SERPINA3, SERPINB5, SERPINE1, SERPINH1, SFN, SGCB, SGCD, SHH, SHPK, SIGLEC1, SIX2, SIX3, SIX6, SLC17A6, SLC17A7, SLC1A1, SLC1A2, SLC1A3, SLC1A6, SLC2A1,
SLC2A14, SLC2A3, SLC6A11, SLC6A13, SLC6A3, SLC6A4, SMAD2, SMAD3, SMAD4, SMAD7, SMARCB1, SMN1, SMTN, SMUG1, SNAI1, SNAI2, SNAP25, SNCA, SNORA73A, SOD1, SOD2, SOX1, SOX10, SOX17, SOX2,
SOX4, SOX9, SPARC, SPN, SPP1, SPRY4-IT1, SPTAN1, SRC, SRMS, SRY, SS18, SST, SSX1, SSX2B, STAT1, STAT3, STAT5A, STAT6, STK33, STMN1, STX2, SYN1, SYNC, SYNM, SYNPO,
SYP, TAC1, TAFAZZIN, TAGLN, TAGLN2, TARDBP, TCF4, TCOF1, TEK, TERT, TF, TFE3, TFEB, TFPI2, TFRC, TG, TGFB1, TGFB2, TGFB3, TGFBR1, TGFBR2, TGM5, TH, THBD, THBS1,
THY1, TIMP1, TIMP2, TIMP3, TJP1, TKT, TLE1, TLR4, TMEM245, TMEM43, TMSB4X, TNC, TNF, TNFRSF8, TNNI3, TP53, TP63, TPH1, TPI1, TPM2, TPM3, TPM4, TRIM16, TRIP12, TRNAU1AP,
TRPS1, TRPV1, TSC2, TSPO, TTN, TTR, TUBA1B, TUBB, TUBB3, TUBB4B, TUBG1, TWIST1, TWIST2, TXN, TYR, UBE2D1, UCHL1, UMOD, UPK3A, UTRN, VCAM1, VCAN, VCL, VCP, VEGFA,
VEGFD, VIM, VIP, VSX2, VTN, VWF, WNT1, WNT3A, WNT4, WNT5A, WNT6, WT1, WWOX, XK, YWHAE, ZEB1, ZEB2, ZNF148, ZNF654, ZNF691, ZNF829
